Organism: Caenorhabditis elegans
Source: Alliance of Genome Resources curated wild-type expression

Genes expressed here (142):
- glb-10 (Globin domain-containing protein): (Nematoda Life Stage, in situ reporter) PMID:21611156
- rsu-1 (Ras suppressor protein 1): (adult Ce, in situ reporter) PMID:27307240; (Nematoda Life Stage, expression assay) PMID:27307240
- tat-3 (Phospholipid-transporting ATPase): (L1 larva Ce, in situ reporter) PMID:18831765
- ergo-1 (Piwi domain-containing protein;Piwi-like protein ergo-1): (Nematoda Life Stage, expression assay) PMID:36790166
- catp-7 (Cation-transporting ATPase): (L2 larva Ce, expression assay) PMID:29547664; (L4 larva Ce, expression assay) PMID:29547664
- inx-9 (Innexin): (Nematoda Life Stage, immunohistochemistry) PMID:25195067
- kin-10 (Casein kinase II subunit beta): (Nematoda Life Stage, in situ reporter) PMID:24824786; (Nematoda Life Stage, immunohistochemistry) PMID:24824786
- somi-1 (Zinc finger protein somi-1): (Nematoda Life Stage, immunohistochemistry) PMID:21979920
- mab-10 (NAB transcription cofactor mab-10): (Nematoda Life Stage, RNA in situ) PMID:21862562
- uev-1 (Ubiquitin-conjugating enzyme E2 ): (Nematoda Life Stage, in situ reporter) PMID:21179194
- rap-1 (Ras-related protein Rap-1): (Nematoda Life Stage, expression assay) PMID:30257933
- daf-1: (Nematoda Life Stage, in situ reporter) PMID:30266591
- ina-1 (Integrin alpha ina-1): (Nematoda Life Stage, in situ reporter) PMID:17606640; (Nematoda Life Stage, in situ reporter) PMID:25982859
- let-7 (ncRNA): (adult Ce, in situ reporter) PMID:16217741
- gsk-3 (Glycogen synthase kinase-3): (Nematoda Life Stage, expression assay) PMID:29348144
- let-418 (Protein let-418): (Nematoda Life Stage, in situ reporter) PMID:21060680
- lin-26 (Transcription factor lin-26): (Nematoda Life Stage, immunohistochemistry) PMID:9671593
- ccdc-55 (Nuclear speckle splicing regulatory protein 1 homolog): (Nematoda Life Stage, in situ reporter) PMID:22285439
- pas-5 (Proteasome subunit alpha type-5): (Nematoda Life Stage, in situ reporter) PMID:21930893
- alg-1 (Protein argonaute-1): (Nematoda Life Stage, expression assay) PMID:36790166; (Nematoda Life Stage, immunohistochemistry) PMID:22448270; 2 more
- cbp-1 (Protein cbp-1): (Nematoda Life Stage, in situ reporter) PMID:24811939
- phaf-1 (PHAF1 protein T01G9.2): (L3 larva Ce, in situ reporter) PMID:38869949
- pat-6 (Paralyzed arrest at two-fold protein 6): (Nematoda Life Stage, immunohistochemistry) PMID:12781130
- nrde-3 (Nuclear RNAi defective-3 protein): (Nematoda Life Stage, expression assay) PMID:36790166
- tra-1 (Sex-determining transformer protein 1): (adult Ce, expression assay) PMID:30599151; (larva Ce, expression assay) PMID:30599151
- prkl-1 (LIM zinc-binding domain-containing protein): (Nematoda Life Stage, in situ reporter) PMID:21912529
- klp-4 (Kinesin motor domain-containing protein): (Nematoda Life Stage, expression assay) PMID:29348144
- sec-10 (Exocyst complex component 5): (Nematoda Life Stage, in situ reporter) PMID:28648843
- sax-7 (Fibronectin type-III domain-containing protein;Neuroglian): (Nematoda Life Stage, in situ reporter) PMID:30799241
- memo-1 (Protein MEMO1;Protein memo-1 homolog): (L4 larva Ce, in situ reporter) PMID:28085666
- otub-1 (Ubiquitin thioesterase otubain-like): (Nematoda Life Stage, in situ reporter) PMID:21611156
- lag-2 (Protein lag-2): (L4 larva Ce, in situ reporter) PMID:28648843; (adult Ce, in situ reporter) PMID:28648843; 3 more
- lnkn-1 (Protein linkin): (adult Ce, in situ reporter) PMID:25437307; (L4 larva Ce, in situ reporter) PMID:25437307; 2 more
- mir-52 (ncRNA): (Nematoda Life Stage, in situ reporter) PMID:20421599
- src-1 (Tyrosine protein-kinase src-1): (Nematoda Life Stage, in situ reporter) PMID:24811939
- ins-1 (Insulin-like peptide INSL5): (Nematoda Life Stage, in situ reporter) PMID:23539137
- ppm-1.D (PPM-type phosphatase domain-containing protein): (Nematoda Life Stage, in situ reporter) PMID:35171669
- dre-1 (F-box domain-containing protein;F-box protein dre-1): (Nematoda Life Stage, in situ reporter) PMID:24613396
- puf-9 (PUM-HD domain-containing protein): (Nematoda Life Stage, in situ reporter) PMID:17412319
- rab-6.2 (Ras-related protein rab-6.2): (Nematoda Life Stage, in situ reporter) PMID:22213799
- htz-1 (Histone H2A.V): (Nematoda Life Stage, in situ reporter) PMID:24346701
- gly-18 (GLYcosylation related): (adult Ce, in situ reporter) PMID:26292279; (larva Ce, in situ reporter) PMID:26292279
- let-607 (CREB-H transcription factor homolog let-607): (Nematoda Life Stage, in situ reporter) PMID:23481208
- apr-1 (Adenomatous polyposis coli protein;Adenomatous polyposis coli protein-related protein 1): (Nematoda Life Stage, expression assay) PMID:29348144
- pmk-2 (Mitogen-activated protein kinase pmk-2;mitogen-activated protein kinase): (Nematoda Life Stage, in situ reporter) PMID:25671546
- cca-1 (Voltage-dependent T-type calcium channel subunit alpha): (Nematoda Life Stage, in situ reporter) PMID:28165324
- adh-1 (Alcohol dehydrogenase 1): (adult Ce, expression assay) PMID:36805847
- vab-10 (Calponin-homology (CH) domain-containing protein;GAR domain-containing protein;Microtubule-actin cross-linking factor 1;Nesprin-1;Spectrin beta chain): (Nematoda Life Stage, in situ reporter) PMID:21831923; (Nematoda Life Stage, immunohistochemistry) PMID:21831923
- C33A11.2 (Aa_trans domain-containing protein): (Nematoda Life Stage, in situ reporter) PMID:24098140
- hmp-1 (Alpha-catenin-like protein hmp-1;Vinculin): (Nematoda Life Stage, expression assay) PMID:30799241
- ddx-23 (putative ATP-dependent RNA helicase DDX23): (L3 larva Ce, in situ reporter) PMID:26601717; (L4 larva Ce, in situ reporter) PMID:26601717
- ins-4 (putative insulin-like peptide beta-type 1): (Nematoda Life Stage, in situ reporter) PMID:23539137
- sup-26 (RRM domain-containing protein): (Nematoda Life Stage, expression assay) PMID:28279983
- ins-8 (INSulin related): (Nematoda Life Stage, in situ reporter) PMID:23539137
- srd-32 (Serpentine receptor class delta-32): (Nematoda Life Stage, in situ reporter) PMID:29293491
- catp-6 (Cation-transporting ATPase 13A3;Cation-transporting P-type ATPase N-terminal domain-containing protein;putative cation-transporting ATPase catp-6): (L2 larva Ce, in situ reporter) PMID:29547664; (L4 larva Ce, in situ reporter) PMID:29547664; 1 more
- div-1 (DNA polymerase alpha subunit B): (L2 larva Ce, in situ reporter) PMID:29775245; (L1 larva Ce, in situ reporter) PMID:29775245
- clk-2 (Telomere length regulation protein clk-2): (Nematoda Life Stage, in situ reporter) PMID:11641227
- ins-16 (INSulin related): (Nematoda Life Stage, in situ reporter) PMID:23539137
- hst-3.1 (Sulfotransferase domain-containing protein): (Nematoda Life Stage, in situ reporter) PMID:23451335
- lin-17 (Frizzled-4): (Nematoda Life Stage, in situ reporter) PMID:24901837
- pat-2 (Integrin alpha pat-2): (Nematoda Life Stage, in situ reporter) PMID:24811939
- ceh-22 (Homeobox domain-containing protein;Homeobox protein ceh-22): (Nematoda Life Stage, in situ reporter) PMID:24346701
- dlc-3 (Dynein light chain): (Nematoda Life Stage, in situ reporter) PMID:21695221
- sli-1 (E3 ubiquitin-protein ligase CBL): (Nematoda Life Stage, in situ reporter) PMID:23271977
- mig-38: (Nematoda Life Stage, in situ reporter) PMID:22732572
- emb-9 (Collagen alpha-1(IV) chain): (Nematoda Life Stage, in situ reporter) PMID:26926673
- unc-59 (Septin): (L2 larva Ce, expression assay) PMID:32550451; (L3 larva Ce, expression assay) PMID:32550451
- nck-1 (NCK (Non-Catalytic region of tyrosine Kinase) adaptor protein family): (Nematoda Life Stage, in situ reporter) PMID:21443870
- lin-4 (ncRNA): (L4 larva Ce, in situ reporter) PMID:16217741; (L3 larva Ce, in situ reporter) PMID:16217741; 1 more
- vab-3 (Paired box protein 6 homolog): (Nematoda Life Stage, in situ reporter) PMID:23586691
- inx-8 (Innexin-8): (Nematoda Life Stage, immunohistochemistry) PMID:25195067
- plr-1 (putative E3 ubiquitin-protein ligase plr-1): (Nematoda Life Stage, in situ reporter) PMID:25448694
- daf-28 (uncharacterized protein): (Nematoda Life Stage, in situ reporter) PMID:23539137
- svh-2 (Tyrosine-protein kinase receptor svh-2): (Nematoda Life Stage, in situ reporter) PMID:22388962
- crml-1 (CARMIL pleckstrin homology domain-containing protein): (Nematoda Life Stage, in situ reporter) PMID:21611156
- bcl-7 (BCL7-like protein): (adult Ce, in situ reporter) PMID:25569233; (larva Ce, in situ reporter) PMID:25569233
- rabx-5 (Rab5 GDP/GTP exchange factor): (Nematoda Life Stage, in situ reporter) PMID:32966783
- lin-40 (DIOX_N domain-containing protein;ELM2 domain-containing protein): (Nematoda Life Stage, in situ reporter) PMID:28648843
- vps-52 (Vacuolar protein sorting-associated protein 52 homolog): (Nematoda Life Stage, in situ reporter) PMID:21613545
- gvd-1 (Mediator of RNA polymerase II transcription subunit 21): (adult Ce, in situ reporter) PMID:37310364
- pnc-1 (nicotinamidase): (Nematoda Life Stage, in situ reporter) PMID:19820182
- pat-3 (Integrin beta pat-3): (Nematoda Life Stage, in situ reporter) PMID:24811939; (Nematoda Life Stage, in situ reporter) PMID:22298704
- sago-1 (Piwi-like protein): (Nematoda Life Stage, expression assay) PMID:36790166
- ced-10 (Ras-related protein ced-10): (Nematoda Life Stage, in situ reporter) PMID:11714673
- mig-5 (Segment polarity protein dishevelled homolog mig-5): (Nematoda Life Stage, expression assay) PMID:29348144
- trd-1 (Tetratricopeptide repeat-containing protein trd-1): (L3 larva Ce, in situ reporter) PMID:25493563; (adult Ce, in situ reporter) PMID:25493563; 1 more
- myrf-1 (Myelin regulatory factor homolog 1, N-terminal): (Nematoda Life Stage, in situ reporter) PMID:21989027
- ins-27 (INSulin related): (Nematoda Life Stage, in situ reporter) PMID:23539137
- unc-5 (Netrin receptor unc-5): (Nematoda Life Stage, in situ reporter) PMID:24968003
- mig-2 (Ras-related C3 botulinum toxin substrate 1;Signal recognition particle protein): (all stages Ce, in situ reporter) PMID:26292279
- ins-18 (INSulin related): (Nematoda Life Stage, in situ reporter) PMID:23539137
- klp-7 (Kinesin-like protein): (Nematoda Life Stage, expression assay) PMID:29348144
- mig-39 (HAT C-terminal dimerization domain-containing protein;Zinc finger BED domain-containing protein 39): (L4 larva Ce, immunohistochemistry) PMID:25446539; (adult Ce, immunohistochemistry) PMID:25446539
- top-1 (DNA topoisomerase 1): (Nematoda Life Stage, immunohistochemistry) PMID:22452997; (Nematoda Life Stage, in situ reporter) PMID:22452997
- dsh-1 (DiSHevelled related): (Nematoda Life Stage, expression assay) PMID:29348144
- gon-1 (A disintegrin and metalloproteinase with thrombospondin motifs gon-1;Peptidase M12B domain-containing protein): (Nematoda Life Stage, in situ reporter) PMID:26218657
- lin-32 (Protein lin-32): (Nematoda Life Stage, in situ reporter) PMID:28602651
- nmy-2 (Myosin-11): (Nematoda Life Stage, in situ reporter) PMID:24811939
- hmr-1 (Cadherin-related hmr-1): (Nematoda Life Stage, expression assay) PMID:30799241
- mir-53 (ncRNA): (Nematoda Life Stage, in situ reporter) PMID:20421599
- hda-2 (Putative histone deacetylase 2): (adult Ce, in situ reporter) PMID:34843089
- tth-1 (Thymosin beta): (larva Ce, immunohistochemistry) PMID:15269284; (adult Ce, immunohistochemistry) PMID:15269284
- hlh-25 (Helix-loop-helix protein 25): (L3 larva Ce, in situ reporter) PMID:26438299; (L4 larva Ce, in situ reporter) PMID:26438299
- tln-1 (FERM domain-containing protein;I/LWEQ domain-containing protein;Talin central domain-containing protein): (Nematoda Life Stage, in situ reporter) PMID:24811939
- ins-39 (INSulin related): (Nematoda Life Stage, in situ reporter) PMID:23539137
- xbx-5 (X-BoX promoter element regulated): (Nematoda Life Stage, in situ reporter) PMID:15790967
- ins-3 (putative insulin-like peptide beta-type 3): (Nematoda Life Stage, in situ reporter) PMID:23539137
- mir-84 (ncRNA): (L3 larva Ce, in situ reporter) PMID:16217741
- ins-15 (INSulin related): (Nematoda Life Stage, in situ reporter) PMID:23539137
- lin-29 (C2H2-type domain-containing protein;Zinc finger transcription factor lin-29): (L4 larva Ce, in situ reporter) PMID:24968003; (Nematoda Life Stage, immunohistochemistry) PMID:8756296; 1 more
- cdc-48.1 (Transitional endoplasmic reticulum ATPase homolog 1): (Nematoda Life Stage, in situ reporter) PMID:19773360
- blmp-1 (B lymphocyte-induced maturation protein 1 homolog): (Nematoda Life Stage, in situ reporter) PMID:24613396; (Nematoda Life Stage, in situ reporter) PMID:24968003
- utx-1 (JmjC domain-containing protein): (Nematoda Life Stage, immunohistochemistry) PMID:22570628
- raga-1 (GTP-binding protein): (adult Ce, in situ reporter) PMID:20523893
- ins-17 (Insulin-like peptide 17): (Nematoda Life Stage, in situ reporter) PMID:23539137
- copa-1 (Coatomer subunit alpha): (Nematoda Life Stage, in situ reporter) PMID:28648843
- gbas-1 (G-protein alpha subunit activating protein gbas-1): (Nematoda Life Stage, in situ reporter) PMID:26659249
- mex-3 (Growth-regulating factor;K Homology domain-containing protein): (Nematoda Life Stage, expression assay) PMID:30509955
- T10B11.6 (Transmembrane protein 53): (Nematoda Life Stage, in situ reporter) PMID:21611156
- hlh-12 (Helix-loop-helix protein hlh-12): (Nematoda Life Stage, in situ reporter) PMID:28602651
- ZC506.1 (alpha-1,2-Mannosidase): (newly molted young adult hermaphrodite Ce, in situ reporter) PMID:35192599
- mom-5 (Protein mom-5): (Nematoda Life Stage, in situ reporter) PMID:26292279
- mir-237 (ncRNA): (L3 larva Ce, in situ reporter) PMID:16217741
- catp-5 (Cation-transporting ATPase;Cation-transporting ATPase catp-5): (Nematoda Life Stage, expression assay) PMID:29547664
- exc-9 (Cysteine-rich protein 1): (Nematoda Life Stage, expression assay) PMID:32860501
- hmp-2 (Armadillo/beta-catenin-like repeat protein;Beta-catenin-like protein hmp-2): (Nematoda Life Stage, expression assay) PMID:30799241
- tyra-3 (G-protein coupled receptors family 1 profile domain-containing protein): (Nematoda Life Stage, in situ reporter) PMID:21412235
- chd-3 (Chromodomain-helicase-DNA-binding protein 3 homolog): (Nematoda Life Stage, in situ reporter) PMID:21060680
- dsh-2 (DiSHevelled related): (Nematoda Life Stage, expression assay) PMID:29348144
- rin-1 (Protein kinase domain-containing protein;Protein sprint;Rab-GAP TBC domain-containing protein;SH2 domain-containing protein;TLDc domain-containing protein;VPS9 domain-containing protein): (Nematoda Life Stage, in situ reporter) PMID:23900541
- rab-6.1 (Ras-related protein rab-6.1): (Nematoda Life Stage, in situ reporter) PMID:26891225
- ins-7 (Insulin-like peptide 7;putative insulin-like peptide beta-type 4): (Nematoda Life Stage, in situ reporter) PMID:23539137
- ins-11 (B-chain-like peptide): (Nematoda Life Stage, in situ reporter) PMID:23539137
- ftt-2 (14-3-3 domain-containing protein;14-3-3-like protein 2): (Nematoda Life Stage, in situ reporter) PMID:28648843
- twk-1 (Potassium channel domain-containing protein): (Nematoda Life Stage, in situ reporter) PMID:22887816
- klp-20 (Kinesin-like protein klp-20): (Nematoda Life Stage, expression assay) PMID:29348144
- daf-18 (Phosphatidylinositol 3,4,5-trisphosphate 3-phosphatase and dual-specificity protein phosphatase daf-18): (Nematoda Life Stage, in situ reporter) PMID:22916028
- fln-2 (Calponin-homology (CH) domain-containing protein;Filamin-A;ZM domain-containing protein): (Nematoda Life Stage, in situ reporter) PMID:21799850
- dgn-1 (Dystroglycan 1): (Nematoda Life Stage, in situ reporter) PMID:16611689
- hpk-1 (Homeodomain-interacting protein kinase 1): (Nematoda Life Stage, in situ reporter) PMID:23904186
- alg-2 (Protein argonaute-1): (Nematoda Life Stage, in situ reporter) PMID:22448270; (Nematoda Life Stage, in situ reporter) PMID:22370633; 1 more

Further genes annotated to more specific terms (163):
gpa-15, pcm-1, nid-1, moc-1, pdhb-1, siah-1, R02E4.1, nhr-20, daf-12, F08D12.7, rack-1, imph-1, exc-6, ced-5, air-1, mboa-7, C23H4.6, enol-1, sftb-2, lat-1, rer-1, ppk-1, R07E5.7, ampd-1, him-4,
ergi-2, tbc-3, gem-1, elt-3, cgef-1, ect-2, R12E2.13, wrt-3, W08F4.3, mir-785, mai-2, tre-2, seu-1, rab-1, nonu-1, ddx-17, gid-1, nab-1, ppk-2, zfp-2, tmed-10, Y41D4A.4, tag-77, stn-1, W01A11.1,
cacn-1, aak-2, ant-1.1, ttc-7, lin-13, snb-1, hlh-2, pxf-1, let-2, ten-1, coh-1, mir-71, arf-1, daf-8, sys-1, smo-1, rpm-1, unc-80, Y54F10AL.1, rsp-8, evl-20, lrk-1, pha-4, snr-5, unc-50,
K10C3.4, lin-25, wdr-23, sqv-7, chn-1, B0507.1, hst-2, mig-22, mir-80, rpl-32, madf-11, F08G12.1, pqbp-1.1, F33H2.3, ost-1, cki-1, pars-2, pink-1, pde-2, cfim-2, mtm-1, cye-1, uaf-2, pat-4, ari-1.1,
ntl-2.1, T24H10.1, wrk-1, fax-1, rpl-24, ztf-16, xnp-1, ephx-1, trak-1, agr-1, let-60, mir-241, vps-37, ubq-2, mir-797, unc-61, unc-40, mir-247, pak-1, unc-73, unc-64, ife-4, egrh-1, nduf-9, kcc-2,
unc-53, sel-9, arg-1, mig-6, rnf-121, mct-6, set-2, tbc-11, csk-1, daf-15, inx-19, wdr-5.1, smp-1, hsp-4, pptr-1, daf-5, din-1, F53E4.1, frm-4, rpl-34, erd-2.1, isp-1, D2045.9, fli-1, ntfc-1,
kcc-1, cdh-4, daf-3, mir-359, sel-10, pix-1, baz-2, vig-1, nhr-112, lsm-6, sex-1, mett-10, egl-36

Structure: distal tip cell
somatic cell that situates at the tip of a gonad arm.
Identifier: WBbt:0006865
Parent terms: is a Cell; part of gonad
Child terms with annotated genes: hermaphrodite distal tip cell (194); male distal tip cell (6)
